GO term: protoheme IX farnesyltransferase activity
Species: Escherichia coli K-12
Database: Gene Ontology annotations
Description: Catalysis of the reaction: protoheme IX + (2E,6E)-farnesyl diphosphate + H2O = heme O + diphosphate.
Identifier: GO:0008495
Synonyms: haem O synthase activity; heme A:farnesyltransferase activity; heme O synthase activity; protohaem IX farnesyltransferase activity
Parent terms: is a prenyltransferase activity
Aspect: molecular function
Evidence codes: IBA biological aspect of ancestor; IDA direct assay; IEA electronic annotation

Genes annotated directly (1):
- cyoE (heme O synthase): enables, IDA PMID:8253713; IEA; IBA
